# tRNA (5-carboxymethyluridine(34)-5-O)-methyltransferase activity

Organism: Xenopus tropicalis
Source: Gene Ontology annotations
Aspect: molecular function
Evidence codes: IBA biological aspect of ancestor; IEA electronic annotation

Catalysis of the reaction: 5-(carboxymethyl)uridine34 in tRNA + S-adenosyl-L-methionine = 5-(2-methoxy-2-oxoethyl)uridine34 in tRNA + S-adenosyl-L-homocysteine. The methylation occurs on the modified base.

Genes annotated directly (3):
- trmt9b (tRNA methyltransferase 9B (putative)): enables, IBA
- onecut2 (one cut homeobox 2): enables, IBA
- alkbh8 (alkB homolog 8, tRNA methyltransferase): enables, IEA; IBA

Identifier: GO:0106335
Parent terms: is a tRNA (uridine) methyltransferase activity
